Organism: Xenopus tropicalis
Source: Gene Ontology annotations
Aspect: biological process
Evidence codes: IEA electronic annotation

Genes annotated directly (1):
- strit1 (small transmembrane regulator of ion transport 1): acts upstream of or within, IEA

GO term: regulation of slow-twitch skeletal muscle fiber contraction
Any process that modulates the frequency, rate or extent of slow-twitch skeletal muscle contraction.
Identifier: GO:0031449
Synonyms: regulation of slow-twitch skeletal muscle contraction
Parent terms: is a regulation of twitch skeletal muscle contraction
Regulates: regulates slow-twitch skeletal muscle fiber contraction
